CREB1 (part 4 of 4)
Homo sapiens, Harmonizome dataset ENCODE Transcription Factor Targets

cAMP responsive element binding protein 1. This gene encodes a transcription factor that is a member of the leucine zipper family of DNA binding proteins. This protein binds as a homodimer to the cAMP-responsive element, an octameric palindrome. The protein is phosphorylated by several protein kinases, and induces transcription of genes in response to hormonal stimulation of the cAMP pathway. Alternate splicing of this gene results in two transcript variants encoding different isoforms. [provided by RefSeq, Jul 2008] (NCBI Entrez Gene Database, 1385)

Link: http://www.ncbi.nlm.nih.gov/gene/1385
Set type: transcription factor
Association: target gene-transcription factor associations by binding of transcription factor near transcription start site of gene
Measurement: transcription factor DNA-binding by ChIP-seq

Genes, continued:
PLPP1, PLPP2, PLPP3, PLPP5, PLPP6, PLPP7, PLPPR3, PLPPR4, PLRG1, PLS1, PLS3, PLSCR1, PLSCR3, PLSCR4, PLTP, PLXDC1, PLXNA2, PLXNA3, PLXNB1, PLXNB2, PM20D2, PMAIP1, PMEL, PMEPA1, PMF1,
PMF1-BGLAP, PML, PMM1, PMM2, PMP22, PMPCA, PMPCB, PMS1, PMS2, PMS2P1, PMS2P3, PMS2P4, PMVK, PNISR, PNKD, PNKP, PNMA1, PNMA3, PNMA8A, PNMT, PNN, PNO1, PNP, PNPLA1, PNPLA2,
PNPLA3, PNPLA4, PNPLA5, PNPLA6, PNPLA7, PNPLA8, PNPO, PNPT1, PNRC1, PNRC2, POC1A, POC1B, POC1B-GALNT4, POC5, PODNL1, PODXL, PODXL2, POFUT1, POFUT2, POFUT3, POFUT4, POGK, POGLUT1, POGLUT2, POGLUT3,
POGZ, POLA1, POLA2, POLB, POLD1, POLD2, POLD3, POLD4, POLDIP2, POLDIP3, POLE, POLE2, POLE3, POLE4, POLG, POLG2, POLH, POLI, POLK, POLL, POLM, POLQ, POLR1A, POLR1B, POLR1C,
POLR1D, POLR1E, POLR1G, POLR2A, POLR2B, POLR2C, POLR2D, POLR2E, POLR2F, POLR2G, POLR2H, POLR2I, POLR2J4, POLR2K, POLR2L, POLR2M, POLR3A, POLR3B, POLR3C, POLR3D, POLR3E, POLR3F, POLR3G, POLR3GL, POLR3H,
POLR3K, POLRMT, POM121, POM121C, POM121L2, POMGNT2, POMK, POMP, POMT1, POMT2, POMZP3, PON1, PON2, PON3, POP1, POP4, POP5, POP7, POPDC1, POPDC1-AS1, POPDC3, POR, PORCN, POT1, POU2AF1,
POU2AF3, POU2F1, POU2F2, POU2F3, POU3F1, POU3F2, POU3F3, POU4F1, POU4F2, POU6F1, PPA1, PPA2, PPAN, PPAN-P2RY11, PPARA, PPARD, PPARGC1A, PPARGC1B, PPAT, PPBPP2, PPCDC, PPCS, PPDPF, PPFIA1, PPFIA3,
PPFIBP1, PPFIBP2, PPHLN1, PPIA, PPIB, PPIC, PPID, PPIE, PPIEL, PPIF, PPIG, PPIH, PPIL1, PPIL2, PPIL3, PPIL4, PPIL6, PPM1A, PPM1B, PPM1D, PPM1E, PPM1F, PPM1G, PPM1H, PPM1J,
PPM1K, PPM1L, PPM1M, PPM1N, PPME1, PPOX, PPP1CA, PPP1CB, PPP1CC, PPP1R12A, PPP1R12B, PPP1R12C, PPP1R13B, PPP1R13L, PPP1R14A, PPP1R14B, PPP1R15A, PPP1R15B, PPP1R16B, PPP1R2, PPP1R21, PPP1R26, PPP1R27, PPP1R35, PPP1R37,
PPP1R3B, PPP1R3C, PPP1R3D, PPP1R3E, PPP1R3F, PPP1R42, PPP1R7, PPP1R8, PPP1R9A, PPP1R9B, PPP2CA, PPP2CB, PPP2R1A, PPP2R1B, PPP2R2A, PPP2R3A, PPP2R3B, PPP2R3C, PPP2R5A, PPP2R5B, PPP2R5C, PPP2R5D, PPP2R5E, PPP3CA, PPP3CA-DT,
PPP3CB, PPP3CC, PPP3R1, PPP4C, PPP4R1, PPP4R1L, PPP4R2, PPP4R3A, PPP4R3B, PPP4R4, PPP5C, PPP6C, PPP6R1, PPP6R2, PPP6R3, PPRC1, PPT1, PPTC7, PPWD1, PQBP1, PRADC1, PRAF2, PRAME, PRC1, PRCC,
PRCP, PRDM1, PRDM10, PRDM10-DT, PRDM14, PRDM15, PRDM2, PRDM4, PRDM5, PRDM7, PRDM8, PRDX1, PRDX2, PRDX3, PRDX4, PRDX5, PRDX6, PREB, PRECSIT, PRELID1, PRELID2, PRELID3A, PRELID3B, PREP, PREPL,
PREX1, PRH1-PRR4, PRICKLE1, PRICKLE2, PRICKLE3, PRICKLE4, PRIM1, PRIM2, PRIMPOL, PRKAA1, PRKAA2, PRKAB1, PRKAB2, PRKACA, PRKACB, PRKAG1, PRKAG2, PRKAR1A, PRKAR1B, PRKAR2A, PRKAR2B, PRKCA, PRKCE, PRKCG, PRKCH,
PRKCI, PRKCQ, PRKCSH, PRKCZ, PRKD1, PRKD2, PRKDC, PRKN, PRKRA, PRKRIP1, PRKX, PRKY, PRLHR, PRMT1, PRMT2, PRMT2IP, PRMT3, PRMT5, PRMT6, PRMT7, PRMT8, PRMT9, PRND, PRNP, PROB1,
PROCA1, PROCR, PRODH, PROK2, PROM1, PRORP, PRORSD1P, PROS1, PROSER1, PROSER2, PROSER3, PROX1, PRP4K, PRPF18, PRPF19, PRPF3, PRPF31, PRPF38A, PRPF38B, PRPF39, PRPF4, PRPF40A, PRPF40B, PRPF6, PRPF8,
PRPH, PRPS1, PRPS2, PRPSAP1, PRPSAP2, PRR11, PRR12, PRR13, PRR14, PRR14L, PRR16, PRR19, PRR34, PRR5-ARHGAP8, PRR7, PRRC1, PRRC2C, PRRG2, PRRT1, PRRT2, PRRT3, PRRX2, PRSS12, PRSS23, PRSS27,
PRSS30P, PRSS35, PRSS56, PRTFDC1, PRTG, PRUNE1, PRUNE2, PRX, PRXL2A, PRXL2B, PRXL2C, PSAP, PSAT1, PSCA, PSD, PSD3, PSD4, PSEN1, PSEN2, PSENEN, PSIP1, PSKH1, PSMA1, PSMA2, PSMA3,
PSMA3-AS1, PSMA4, PSMA5, PSMA6, PSMA7, PSMB1, PSMB10, PSMB2, PSMB3, PSMB4, PSMB5, PSMB6, PSMB7, PSMB8, PSMC1, PSMC2, PSMC3, PSMC3IP, PSMC4, PSMC5, PSMC6, PSMD1, PSMD10, PSMD11, PSMD12,
PSMD13, PSMD14, PSMD2, PSMD3, PSMD4, PSMD5, PSMD6, PSMD7, PSMD8, PSMD9, PSME1, PSME2, PSME3, PSME3IP1, PSME4, PSMG1, PSMG2, PSMG3, PSMG4, PSORS1C2, PSPH, PSRC1, PSTK, PSTPIP2, PTAR1,
PTBP1, PTBP2, PTBP3, PTCD1, PTCD2, PTCD3, PTCH2, PTDSS1, PTDSS2, PTEN, PTER, PTGER1, PTGER2, PTGER4, PTGES2, PTGES3, PTGR1, PTGR2, PTGS2, PTH2, PTHLH, PTK2, PTK2B, PTK6, PTK7,
PTMA, PTMS, PTOV1, PTP4A1, PTP4A2, PTPA, PTPDC1, PTPMT1, PTPN1, PTPN11, PTPN12, PTPN13, PTPN14, PTPN18, PTPN2, PTPN21, PTPN22, PTPN23, PTPN3, PTPN4, PTPN5, PTPN6, PTPN7, PTPN9, PTPRC,
PTPRE, PTPRF, PTPRJ, PTPRK, PTPRM, PTPRN, PTPRN2, PTPRS, PTPRU, PTRH1, PTRH2, PTRHD1, PTS, PTTG1, PTTG1IP, PTX3, PUDP, PUF60, PUM1, PUM3, PURA, PURB, PURG, PUS1, PUS10,
PUS3, PUS7, PUS7L, PUSL1, PVALEF, PVR, PVRIG, PVT1, PWP1, PWP2, PWWP2A, PWWP2B, PXDC1, PXK, PXMP2, PXMP4, PXN, PXT1, PXYLP1, PYCARD, PYCR1, PYCR2, PYCR3, PYGB, PYGL,
PYGM, PYGO1, PYGO2, PYROXD1, PYY2, QARS, QDPR, QKI, QNG1, QPCT, QPCTL, QRFPR, QRICH1, QRSL1, QSER1, QSOX1, QSOX2, QTGAL, QTMAN, QTRT1, QTRT2, R3HCC1, R3HCC1L, R3HDM1, R3HDM4,
RAB10, RAB11A, RAB11B, RAB11FIP1, RAB11FIP2, RAB11FIP3, RAB11FIP5, RAB12, RAB14, RAB18, RAB1A, RAB1B, RAB20, RAB21, RAB22A, RAB23, RAB24, RAB25, RAB26, RAB27A, RAB27B, RAB28, RAB29, RAB2A, RAB2B,
RAB30, RAB31, RAB32, RAB33B, RAB34, RAB35, RAB36, RAB37, RAB38, RAB39A, RAB39B, RAB3A, RAB3C, RAB3GAP1, RAB3GAP2, RAB3IL1, RAB3IP, RAB40B, RAB40C, RAB43, RAB4A, RAB4B, RAB4B-EGLN2, RAB5A, RAB5B,
RAB5C, RAB5IF, RAB6A, RAB7A, RAB8A, RAB8B, RAB9A, RABAC1, RABEP1, RABEP2, RABEPK, RABGAP1, RABGAP1L, RABGEF1, RABGGTA, RABGGTB, RABIF, RABL2A, RABL2B, RABL3, RABL6, RAC1, RAC2, RAC3, RACGAP1,
RACK1, RAD1, RAD17, RAD18, RAD21, RAD21-AS1, RAD21L1, RAD23A, RAD23B, RAD50, RAD51, RAD51AP1, RAD51AP2, RAD51B, RAD51C, RAD51D, RAD51L3-RFFL, RAD52, RAD54B, RAD54L, RAD9A, RAD9B, RADIL, RADX, RAE1,
RAET1K, RAF1, RAI1, RAI14, RAI2, RALA, RALB, RALBP1, RALGAPA1, RALGAPA2, RALGAPB, RALGDS, RALGPS1, RALGPS2, RALY, RAMAC, RAMP2, RAN, RANBP1, RANBP10, RANBP17, RANBP2, RANBP3, RANBP6, RANBP9,
RANGAP1, RANGRF, RAP1A, RAP1B, RAP1GDS1, RAP2A, RAP2B, RAP2C, RAPGEF3, RAPGEF6, RAPH1, RARA, RARB, RARRES1, RARRES2, RARS1, RARS2, RASA1, RASA2, RASAL1, RASAL2, RASD1, RASEF, RASGEF1B, RASGEF1C,
RASGRF2, RASGRP1, RASGRP2, RASIP1, RASL11A, RASL11B, RASSF10, RASSF3, RASSF4, RASSF5, RASSF7, RASSF8, RASSF9, RAVER1, RAVER2, RB1, RB1CC1, RBAK, RBAK-RBAKDN, RBBP4, RBBP5, RBBP6, RBBP7, RBBP8, RBBP8NL,
RBBP9, RBCK1, RBFA, RBFOX2, RBIS, RBKS, RBL1, RBL2, RBM10, RBM12, RBM12B, RBM12B-AS1, RBM14, RBM14-RBM4, RBM15, RBM15B, RBM17, RBM18, RBM19, RBM20, RBM22, RBM23, RBM24, RBM25, RBM26,
RBM26-AS1, RBM27, RBM28, RBM3, RBM33, RBM34, RBM38, RBM39, RBM4, RBM41, RBM42, RBM43, RBM45, RBM47, RBM48, RBM4B, RBM5, RBM6, RBM7, RBM8A, RBMS1, RBMS2, RBMS3, RBMX, RBMX2,
RBMXL1, RBP4, RBP5, RBPJ, RBPJL, RBPMS, RBPMS2, RBSN, RBX1, RC3H2, RCAN1, RCAN3, RCAN3AS, RCBTB2, RCC1, RCC2, RCCD1, RCE1, RCHY1, RCL1, RCN1, RCN2, RCN3, RCOR1, RCOR2,
RCOR3, RDH10, RDH11, RDH13, RDH14, RDH5, RDM1, RDX, REC8, RECK, RECQL, RECQL4, RECQL5, REDIC1, REEP2, REEP3, REEP4, REEP5, REEP6, REL, RELA, RELB, RELCH, RELL1, RELL2,
RELT, REM2, REPIN1, REPS1, REPS2, RER1, RERE, REREP3, RERG, RESF1, REST, RETN, RETREG1, RETREG2, RETREG3, RETSAT, REV1, REV3L, REX1BD, REXO1, REXO2, REXO4, RFC1, RFC2, RFC3,
RFC4, RFC5, RFESD, RFFL, RFK, RFNG, RFPL2, RFT1, RFTN1, RFWD3, RFX1, RFX2, RFX3, RFX4, RFX5, RFX7, RFXANK, RFXAP, RGCC, RGL1, RGL2, RGMA, RGMB, RGP1, RGS1,
RGS10, RGS17, RGS19, RGS2, RGS5, RGS9, RGS9BP, RHAG, RHBDD1, RHBDD2, RHBDD3, RHBDF1, RHBDF2, RHBDL1, RHBDL3, RHCG, RHEB, RHEBL1, RHNO1, RHOA, RHOB, RHOBTB2, RHOBTB3, RHOC, RHOD,
RHOF, RHOG, RHOH, RHOQ, RHOT1, RHOT2, RHOV, RHPN1, RHPN1-AS1, RHPN2, RIBC1, RIBC2, RIC1, RIC3, RIC8A, RIC8B, RICTOR, RIDA, RIF1, RILP, RILPL1, RILPL2, RIMKLA, RIMKLB, RIMOC1,
RIMS1, RIN1, RIN2, RING1, RINT1, RIOK1, RIOK2, RIOK3, RIOX1, RIOX2, RIPK1, RIPK2, RIPK4, RIPOR1, RIPOR2, RIPOR3, RIPPLY2, RIT1, RITA1, RLF, RLIG1, RLIM, RMC1, RMDN1, RMDN3,
RMI1, RMI2, RMND1, RMND5A, RMND5B, RMP64, RMRP, RMST, RNASE10, RNASE4, RNASE6, RNASEH1, RNASEH2A, RNASEH2B, RNASEH2C, RNASEK, RNASEK-C17orf49, RNASEL, RNASET2, RND1, RND2, RND3, RNF10, RNF103, RNF103-CHMP3,
RNF11, RNF111, RNF113A, RNF114, RNF115, RNF121, RNF122, RNF123, RNF125, RNF126, RNF13, RNF130, RNF135, RNF138, RNF138P1, RNF139, RNF14, RNF141, RNF144A, RNF145, RNF146, RNF149, RNF150, RNF151, RNF152,
RNF157, RNF166, RNF167, RNF168, RNF169, RNF170, RNF181, RNF185, RNF187, RNF19A, RNF19B, RNF2, RNF20, RNF207, RNF208, RNF213, RNF214, RNF215, RNF216, RNF216P1, RNF217, RNF217-AS1, RNF220, RNF24, RNF25,
RNF26, RNF31, RNF32, RNF32-DT, RNF34, RNF38, RNF4, RNF40, RNF41, RNF43, RNF44, RNF5P1, RNF6, RNF7, RNF8, RNFT1, RNFT2, RNGTT, RNH1, RNLS, RNMT, RNPC3, RNPEP, RNPEPL1, RNPS1,
RNU11, RNU12, RNU4ATAC, RNU6ATAC, ROCK1, ROCK1P1, ROCK2, ROGDI, ROM1, ROMO1, ROPN1L, ROR1, ROR2, RP2, RP9, RP9P, RPA1, RPA2, RPA3, RPAIN, RPAP1, RPAP2, RPAP3, RPE, RPF1,
RPF2, RPGR, RPGRIP1L, RPH3AL, RPIA, RPL10, RPL10A, RPL11, RPL12, RPL13, RPL13A, RPL13AP5, RPL14, RPL15, RPL17, RPL17-C18orf32, RPL18, RPL18A, RPL19, RPL21, RPL21P28, RPL22, RPL22L1, RPL23, RPL23A,
RPL23AP53, RPL23AP7, RPL24, RPL26, RPL26L1, RPL27, RPL27A, RPL28, RPL29, RPL3, RPL30, RPL31, RPL32, RPL32P3, RPL34, RPL35, RPL35A, RPL36, RPL36A, RPL36A-HNRNPH2, RPL36AL, RPL37, RPL37A, RPL38, RPL39,
RPL39L, RPL4, RPL41, RPL5, RPL6, RPL7, RPL7A, RPL7L1, RPL8, RPL9, RPLP0, RPLP1, RPLP2, RPN1, RPN2, RPP14, RPP25, RPP25L, RPP30, RPP38, RPP38-DT, RPP40, RPPH1, RPRD1A, RPRD1B,
RPRD2, RPRM, RPRML, RPS10, RPS10-NUDT3, RPS11, RPS12, RPS13, RPS14, RPS15, RPS15A, RPS16, RPS17, RPS19, RPS19BP1, RPS2, RPS20, RPS21, RPS23, RPS24, RPS25, RPS26, RPS27, RPS27A, RPS27L,
RPS28, RPS29, RPS2P32, RPS3, RPS3A, RPS4X, RPS4Y1, RPS5, RPS6, RPS6KA1, RPS6KA3, RPS6KA4, RPS6KA5, RPS6KA6, RPS6KB1, RPS6KB2, RPS6KC1, RPS6KL1, RPS7, RPS8, RPS9, RPSA, RPSAP52, RPTOR, RPUSD1,
RPUSD2, RPUSD3, RPUSD4, RRAD, RRAGA, RRAGB, RRAGC, RRAS, RRBP1, RREB1, RRM1, RRM2, RRM2B, RRN3, RRN3P1, RRP1, RRP12, RRP15, RRP1B, RRP36, RRP7A, RRP7BP, RRP8, RRP9, RRS1,
RSAD1, RSBN1, RSBN1L, RSF1, RSL1D1, RSL24D1, RSPH1, RSPH14, RSPH3, RSPH4A, RSPH6A, RSPH9, RSPO3, RSPRY1, RSRC1, RSRC2, RSRP1, RSU1, RTBDN, RTCA, RTCB, RTEL1, RTEL1-TNFRSF6B, RTF1, RTF2,
RTKN, RTKN2, RTL10, RTL5, RTL6, RTL8A, RTL8B, RTL8C, RTN1, RTN2, RTN3, RTN4, RTN4IP1, RTN4RL1, RTRAF, RTTN, RUBCN, RUBCNL, RUFY1, RUFY2, RUFY4, RUMY1, RUMY4, RUNDC1, RUNDC3A,
RUNDC3B, RUNX1, RUNX1T1, RUNX3, RUSC1, RUSC1-AS1, RUSC2, RUSF1, RUVBL1, RUVBL2, RWDD1, RWDD2A, RWDD2B, RWDD3, RWDD4, RXFP3, RXRA, RXRG, RYBP, RYK, RYR2, RYR3, S100A1, S100A10, S100A11,
S100A13, S100A2, S100A3, S100A4, S100A6, S100P, S100PBP, S1PR2, S1PR3, SAAL1, SAC3D1, SACK1D, SACK1E, SACK1G, SACK1H, SACM1L, SAE1, SAFB, SAFB2, SAGE1, SALL1, SALL4, SAMD1, SAMD10, SAMD11,
SAMD12, SAMD12-AS1, SAMD13, SAMD14, SAMD4A, SAMD4B, SAMD5, SAMD8, SAMHD1, SAMM50, SAMSN1, SAMTOR, SANBR, SAP130, SAP18, SAP25, SAP30, SAP30BP, SAP30L, SAPCD2, SAR1A, SAR1B, SARAF, SARM1, SARNP,
SARS1, SARS2, SART1, SART3, SASH1, SASS6, SAT1, SAT2, SAV1, SAXO1, SAXO2, SAXO6, SAYSD1, SBDS, SBDSP1, SBF1, SBF2, SBK1, SBK3, SBNO2, SC5D, SCAF1, SCAF11, SCAF4, SCAF8,
SCAI, SCAMP1, SCAMP2, SCAMP3, SCAMP4, SCAMP5, SCAND1, SCAND2P, SCAP, SCARA5, SCARB1, SCARB2, SCARNA13, SCARNA16, SCARNA17, SCARNA2, SCCPDH, SCD, SCD5, SCEL, SCFD1, SCFD2, SCG2, SCG3, SCG5,
SCGN, SCHIP1, SCLT1, SCLY, SCMH1, SCML1, SCML2, SCN1B, SCN3B, SCN5A, SCN8A, SCN9A, SCNM1, SCNN1A, SCNN1G, SCO1, SCO2, SCPEP1, SCRIB, SCRN1, SCRN2, SCRN3, SCRT1, SCRT2, SCT,
SCUBE1, SCUBE2, SCYL1, SCYL2, SCYL3, SDAD1, SDC1, SDC4, SDCBP, SDCCAG8, SDE2, SDF2, SDF2L1, SDF4, SDHA, SDHAF1, SDHAF2, SDHAF3, SDHAF4, SDHB, SDHC, SDHD, SDK1, SDK2, SDR16C5,
SDR39U1, SDR42E1, SEC11A, SEC11C, SEC13, SEC14L1, SEC14L2, SEC14L4, SEC14L5, SEC16A, SEC16B, SEC22A, SEC22B, SEC22C, SEC23A, SEC23B, SEC23IP, SEC24A, SEC24B, SEC24B-AS1, SEC24C, SEC24D, SEC31A, SEC61A1, SEC61A2,
SEC61B, SEC61G, SEC62, SEC63, SECISBP2, SECISBP2L, SECTM1, SEH1L, SEL1L, SELENOF, SELENOH, SELENOI, SELENOK, SELENOM, SELENOO, SELENOT, SELENOV, SELENOW, SELPLG, SEM1, SEMA3B, SEMA3C, SEMA3F, SEMA4B, SEMA4C,
SEMA4F, SEMA5A, SEMA6A, SEMA6C, SEMA7A, SENP1, SENP2, SENP3, SENP3-EIF4A1, SENP5, SENP6, SENP7, SEPHS1, SEPHS2, SEPSECS, SEPT5-GP1BB, SEPTIN1, SEPTIN10, SEPTIN11, SEPTIN2, SEPTIN6, SEPTIN7, SEPTIN7P2, SEPTIN7P9, SEPTIN8,
SEPTIN9, SERAC1, SERBP1, SERF2, SERF2-C15ORF63, SERGEF, SERHL2, SERINC1, SERINC3, SERINC4, SERINC5, SERP1, SERPINA11, SERPINB1, SERPINB2, SERPINB6, SERPINB8, SERPINB9, SERPINE1, SERPINE2, SERPING1, SERPINH1, SERPINI1, SERTAD1, SERTAD2,
SERTAD3, SERTM1, SESN1, SESN2, SESN3, SESTD1, SET, SETBP1, SETD1A, SETD1B, SETD2, SETD3, SETD4, SETD5, SETD6, SETD7, SETD9, SETDB1, SETDB2, SETMAR, SETX, SEZ6, SEZ6L2, SF1, SF3A1,
SF3A2, SF3A3, SF3B1, SF3B2, SF3B3, SF3B4, SF3B5, SF3B6, SFI1, SFMBT1, SFMBT2, SFN, SFPQ, SFR1, SFRP1, SFRP2, SFRP4, SFSWAP, SFT2D1, SFT2D2, SFT2D3, SFXN1, SFXN2, SFXN3, SFXN4,
SFXN5, SGCB, SGCE, SGF29, SGIP1, SGK2, SGK3, SGMS1, SGMS2, SGO1, SGO2, SGPL1, SGPP1, SGSH, SGSM1, SGSM2, SGSM3, SGTA, SGTB, SH2B1, SH2B2, SH2B3, SH2D2A, SH2D3A, SH2D4A,
SH2D4B, SH2D5, SH2D6, SH3BGR, SH3BGRL2, SH3BGRL3, SH3BP2, SH3BP4, SH3BP5L, SH3GL1, SH3GL2, SH3GL3, SH3GLB1, SH3GLB2, SH3KBP1, SH3PXD2A, SH3PXD2B, SH3RF1, SH3RF2, SH3RF3, SH3TC1, SH3YL1, SHARPIN, SHB, SHBG,
SHC1, SHC2, SHCBP1, SHF, SHFL, SHISA3, SHISA4, SHISA6, SHISA7, SHISA8, SHKBP1, SHLD1, SHLD2, SHMT1, SHMT2, SHOC2, SHOX, SHOX2, SHPK, SHPRH, SHQ1, SHROOM1, SHTN1, SIAH1, SIAH2,
SIDT1, SIDT2, SIGIRR, SIGMAR1, SIK1, SIK2, SIK3, SIKE1, SIL1, SIM2, SIN3A, SIN3B, SINHCAF, SIPA1, SIPA1L3, SIRAL1, SIRAL2, SIRT1, SIRT2, SIRT3, SIRT4, SIRT5, SIRT6, SIRT7, SIVA1,
SIX1, SIX2, SIX3, SIX5, SKA1, SKA2, SKA3, SKAP2, SKI, SKIDA1, SKIL, SKP1, SKP2, SLAIN1, SLAIN2, SLBP, SLC10A3, SLC10A4, SLC10A7, SLC11A2, SLC12A2, SLC12A4, SLC12A5, SLC12A6, SLC12A7,
SLC12A9, SLC13A5, SLC15A4, SLC16A1, SLC16A10, SLC16A13, SLC16A14, SLC16A3, SLC16A4, SLC16A5, SLC16A6, SLC17A5, SLC17A7, SLC17A9, SLC18A2, SLC19A1, SLC19A2, SLC1A2, SLC1A3, SLC1A4, SLC1A5, SLC20A1, SLC20A2, SLC22A15, SLC22A17,
SLC22A23, SLC22A3, SLC22A31, SLC22A4, SLC22A5, SLC24A3, SLC25A1, SLC25A10, SLC25A11, SLC25A12, SLC25A13, SLC25A14, SLC25A15, SLC25A16, SLC25A17, SLC25A19, SLC25A20, SLC25A21, SLC25A22, SLC25A23, SLC25A24, SLC25A25, SLC25A27, SLC25A28, SLC25A29,
SLC25A3, SLC25A30, SLC25A32, SLC25A33, SLC25A35, SLC25A36, SLC25A37, SLC25A38, SLC25A39, SLC25A4, SLC25A40, SLC25A42, SLC25A43, SLC25A44, SLC25A45, SLC25A46, SLC25A48, SLC25A5, SLC25A5-AS1, SLC25A51, SLC25A53, SLC25A6, SLC26A11, SLC26A2, SLC26A6,
SLC27A1, SLC27A2, SLC27A4, SLC29A1, SLC29A2, SLC29A3, SLC2A1, SLC2A11, SLC2A12, SLC2A13, SLC2A4, SLC2A4RG, SLC2A5, SLC2A6, SLC2A8, SLC30A1, SLC30A3, SLC30A4, SLC30A5, SLC30A6, SLC30A7, SLC30A9, SLC31A1, SLC31A2, SLC33A1,
SLC33A2, SLC34A2, SLC35A1, SLC35A2, SLC35A3, SLC35A4, SLC35A5, SLC35B1, SLC35B2, SLC35B3, SLC35B4, SLC35C1, SLC35D1, SLC35D2, SLC35E1, SLC35E2A, SLC35E2B, SLC35E3, SLC35E4, SLC35F1, SLC35F2, SLC35F3, SLC35F4, SLC35F5, SLC35F6,
SLC35G1, SLC35G2, SLC35G6, SLC35H1, SLC36A1, SLC36A4, SLC37A2, SLC37A3, SLC37A4, SLC38A1, SLC38A10, SLC38A2, SLC38A6, SLC38A7, SLC38A9, SLC39A1, SLC39A10, SLC39A11, SLC39A13, SLC39A14, SLC39A3, SLC39A6, SLC39A8, SLC39A9, SLC3A2,
SLC40A1, SLC41A1, SLC41A3, SLC43A2, SLC44A1, SLC45A3, SLC45A4, SLC46A1, SLC46A3, SLC47A1, SLC48A1, SLC49A4, SLC4A1, SLC4A11, SLC4A1AP, SLC4A2, SLC4A3, SLC4A4, SLC4A8, SLC50A1, SLC52A2, SLC52A3, SLC5A3, SLC5A6, SLC5A7,
SLC60A1, SLC60A2, SLC61A1, SLC66A1, SLC66A1LP, SLC66A2, SLC66A3, SLC67A1, SLC67A1-AS, SLC67A2, SLC6A15, SLC6A17, SLC6A19, SLC6A4, SLC6A6, SLC6A8, SLC6A9, SLC71A1, SLC71A2, SLC71A3P, SLC75A1, SLC7A1, SLC7A10, SLC7A11, SLC7A2,
SLC7A3, SLC7A5, SLC7A5P1, SLC7A5P2, SLC7A6, SLC7A6OS, SLC7A7, SLC8A2, SLC8A3, SLC8B1, SLC9A1, SLC9A2, SLC9A3-OT1, SLC9A5, SLC9A6, SLC9A7, SLC9A7P1, SLC9A8, SLC9B1, SLCO2A1, SLCO3A1, SLCO4A1, SLEAR, SLF1, SLF2,
SLFN11, SLFN13, SLFN5, SLIRP, SLIRP-OT1, SLIT3, SLITRK5, SLK, SLMAP, SLMO2-ATP5E, SLTM, SLU7, SLX4, SLX4IP, SLX9, SMAD1, SMAD2, SMAD3, SMAD4, SMAD5, SMAD5-AS1, SMAD6, SMAD7, SMAD9, SMAGP,
SMAP1, SMAP2, SMARCA1, SMARCA2, SMARCA4, SMARCA5, SMARCAD1, SMARCAL1, SMARCB1, SMARCC1, SMARCC2, SMARCD1, SMARCD2, SMARCD3, SMARCE1, SMC1A, SMC1B, SMC2, SMC3, SMC4, SMC5, SMC6, SMCHD1, SMCO4, SMCR8,
SMDT1, SMG1, SMG5, SMG6, SMG7, SMG7-AS1, SMG8, SMG9, SMIM10L2A, SMIM10L2B, SMIM11, SMIM12, SMIM13, SMIM14, SMIM15, SMIM19, SMIM20, SMIM26, SMIM29, SMIM3, SMIM5, SMIM7, SMIM8, SMNDC1, SMO,
SMOC1, SMOX, SMPD1, SMPD2, SMPD3, SMPD4, SMPDL3A, SMPDL3B, SMS, SMTN, SMTNL2, SMU1, SMUG1, SMURF1, SMURF2, SMYD2, SMYD3, SMYD4, SMYD5, SNAI1, SNAI3, SNAP23, SNAP25, SNAP29, SNAP47,
SNAP91, SNAPC1, SNAPC2, SNAPC3, SNAPC4, SNAPC5, SNAPIN, SNAR-E, SNAR-F, SNAR-G1, SNAR-G2, SNCAIP, SNCB, SND1, SNED1, SNF8, SNHG1, SNHG10, SNHG11, SNHG12, SNHG15, SNHG20, SNHG28, SNHG29, SNHG3,
SNHG32, SNHG4, SNHG5, SNHG6, SNHG7, SNHG8, SNHG9, SNIP1, SNN, SNORA10, SNORA13, SNORA14B, SNORA16A, SNORA17A, SNORA17B, SNORA21, SNORA24, SNORA25, SNORA26, SNORA32, SNORA33, SNORA3A, SNORA44, SNORA48, SNORA50C,
SNORA52, SNORA57, SNORA6, SNORA61, SNORA64, SNORA65, SNORA67, SNORA70, SNORA71D, SNORA71E, SNORA78, SNORA7A, SNORA80B, SNORA84, SNORA9, SNORD101, SNORD104, SNORD105, SNORD110, SNORD114-26, SNORD114-27, SNORD114-28, SNORD114-29, SNORD124, SNORD12B,
SNORD12C, SNORD139, SNORD15A, SNORD18A, SNORD1C, SNORD2, SNORD22, SNORD24, SNORD25, SNORD26, SNORD27, SNORD28, SNORD29, SNORD30, SNORD31, SNORD32A, SNORD33, SNORD34, SNORD35A, SNORD35B, SNORD36A, SNORD36B, SNORD36C, SNORD37, SNORD42A,
SNORD42B, SNORD43, SNORD44, SNORD45A, SNORD45C, SNORD46, SNORD47, SNORD48, SNORD49A, SNORD49B, SNORD4B, SNORD50A, SNORD50B, SNORD54, SNORD55, SNORD56B, SNORD57, SNORD58A, SNORD58B, SNORD58C, SNORD59A, SNORD59B, SNORD6, SNORD60, SNORD61,
SNORD65, SNORD68, SNORD70, SNORD74, SNORD75, SNORD76, SNORD77, SNORD80, SNORD81, SNORD83A, SNORD87, SNORD89, SNORD93, SNORD95, SNORD96A, SNORD99, SNPH, SNRK, SNRNP200, SNRNP25, SNRNP27, SNRNP35, SNRNP40, SNRNP48, SNRNP70,
SNRPA, SNRPA1, SNRPB, SNRPB2, SNRPC, SNRPD1, SNRPD2, SNRPD3, SNRPE, SNRPF, SNRPG, SNRPN, SNTA1, SNTB2, SNU13, SNUPN, SNURF, SNW1, SNX1, SNX10, SNX11, SNX13, SNX14, SNX15, SNX16,
SNX17, SNX18, SNX19, SNX2, SNX21, SNX24, SNX25, SNX27, SNX29, SNX3, SNX30, SNX32, SNX33, SNX4, SNX5, SNX6, SNX7, SNX8, SNX9, SOAT1, SOBP, SOCS1, SOCS2, SOCS3, SOCS4,
SOCS5, SOCS6, SOCS7, SOD1, SOD2, SON, SORBS1, SORCS2, SORD, SORL1, SORT1, SOS1, SOS2, SOST, SOWAHA, SOWAHC, SOWAHD, SOX1, SOX11, SOX12, SOX13, SOX14, SOX15, SOX2, SOX2-OT,
SOX21, SOX4, SOX9, SP1, SP140, SP2, SP3, SP4, SP5, SP8, SP9, SPA17, SPACA5, SPACA9, SPACDR, SPAG1, SPAG16, SPAG17, SPAG4, SPAG5, SPAG5-AS1, SPAG6, SPAG7, SPAG8, SPAG9,
SPART-AS1, SPAST, SPATA12, SPATA17, SPATA2, SPATA20, SPATA24, SPATA2L, SPATA32, SPATA33, SPATA4, SPATA6, SPATA6L, SPATA7, SPATC1L, SPATS2, SPATS2L, SPC24, SPC25, SPCS1, SPCS2, SPCS3, SPDL1, SPDYA, SPECC1,
SPEF1, SPEF2, SPEN, SPEN-AS1, SPG11, SPG21, SPG7, SPHK1, SPHK2, SPICE1, SPIDR, SPIN1, SPIN2B, SPIN3, SPIN4, SPINDOC, SPINT2, SPIRE1, SPIRE2, SPMAP1, SPMIP4, SPNS1, SPNS2, SPOCD1, SPOCK1,
SPOCK2, SPOP, SPOPL, SPOUT1, SPPL2A, SPPL2B, SPPL3, SPR, SPRED1, SPRED2, SPRED3, SPRING1, SPRTN, SPRY1, SPRY2, SPRY4, SPRYD3, SPRYD4, SPRYD7, SPSB1, SPSB2, SPSB3, SPTAN1, SPTB, SPTBN1,
SPTBN4, SPTLC1, SPTLC2, SPTLC3, SPTSSA, SPTY2D1, SPX, SQLE, SQOR, SQSTM1, SRA1, SRBD1, SRC, SRCAP, SRCIN1, SRD5A1, SRD5A2, SRD5A3, SREBF1, SREBF2, SREK1, SREK1IP1, SRF, SRFBP1, SRGAP1,
SRGAP3, SRGN, SRM, SRP14, SRP19, SRP54, SRP68, SRP72, SRP9, SRPK1, SRPK2, SRPRA, SRR, SRRD, SRRM1, SRRM2, SRRM3, SRRM4, SRRT, SRSF1, SRSF10, SRSF11, SRSF2, SRSF3, SRSF4,
SRSF5, SRSF6, SRSF7, SRSF8, SRSF9, SRXN1, SS18, SS18L1, SS18L2, SSB, SSBP1, SSBP2, SSBP3, SSBP4, SSH1, SSH2, SSH3, SSNA1, SSR1, SSR2, SSR3, SSR4, SSR4P1, SSRP1, SST,
SSTR1, SSTR2, SSU72, SSUH2, SSX2IP, ST13, ST20, ST20-AS1, ST20-MTHFS, ST3GAL1, ST3GAL2, ST3GAL3, ST3GAL4, ST3GAL5, ST6GAL1, ST6GAL2, ST6GALNAC2, ST6GALNAC4, ST6GALNAC6, ST7, ST7-AS1, ST7-OT4, ST7L, ST8SIA1, ST8SIA2,
ST8SIA3, ST8SIA4, ST8SIA6, STAC, STAC2, STAG1, STAG2, STAG3, STAG3L4, STAM, STAM2, STAMBP, STAMBPL1, STAP1, STARD10, STARD3, STARD3NL, STARD4, STARD5, STARD7, STARD9, STAT1, STAT2, STAT3, STAT4,
STAT5A, STAT5B, STAT6, STAU1, STAU2, STBD1, STC2, STEAP1, STEAP1B, STEAP2, STEAP3, STEEP1, STIL, STIM1, STIM2, STIP1, STMP1, STN1, STUM, SVBP, TAFA4, TAMALIN, TASL, TASOR, TASOR2,
TCIM, TEDC1, TEDC2, TENT2, TENT4A, TENT4B, TENT5A, TENT5B, TENT5C, TEPSIN, TESMIN, THAP12, TIMCC, TIMM29, TLCD3A, TLE5, TLNRD1, TMEM121B, TMEM131L, TMEM132E-DT, TMEM250, TMEM267, TMEM268, TMEM94, TMT1B,
TNFRSF10A-DT, TOGARAM1, TOP6BL, TRAPPC14, TRIR, TRMO, TSLIG2, TSLIG3A, TSLIG3B, TSLIG3C, TSPOAP1, TWNK, UQCC4, UQCC5, UQCC6, USF3, UTP25, UTP4, VCF1, VCF2, VIRMA, VMA22, VPS26C, VPS35L, VPS50,
VSIR, WASHC2C, WASHC3, WASHC4, WASHC5, WDCP, WDR97, WHRN, XTBD1, YJU2, YJU2B, YWHAH-AS1, ZBED11, ZBED8L, ZFTA, ZFTRAF1, ZNF22-AS1, ZNF473CR, ZNF875, ZNG1B, ZNG1C, ZNG1E, ZNRD2
